GO term: tRNA wobble cytosine modification
Species: Saccharomyces cerevisiae S288C
Database: Gene Ontology annotations
Description: The process in which a cytosine at position 34 of a tRNA is post-transcriptionally modified. The wobble nucleoside of the tRNA sequence  (position 34) corresponds to the first position of the anticodon.
Identifier: GO:0002101
Parent terms: is a tRNA wobble base modification
Child terms with annotated genes: tRNA wobble base cytosine methylation (1)
Aspect: biological process
Evidence codes: IBA biological aspect of ancestor

Genes annotated directly (1):
- KRE33 (ribosome biosynthesis protein KRE33): involved in, IBA

Further genes annotated to more specific terms (1):
NCL1
